phosphatidylinositol 3-kinase signaling (GO:0014065)
Mus musculus, miEAA, GO Annotations indirect mature

microRNAs (177):
mmu-miR-1a-3p, mmu-miR-22-3p, mmu-miR-21a-5p, mmu-miR-494-3p, mmu-miR-669m-5p, mmu-miR-466e-3p, mmu-miR-3470a, mmu-miR-3069-5p, mmu-miR-19a-3p, mmu-miR-342-5p, mmu-miR-669m-3p, mmu-miR-181a-5p, mmu-miR-5125, mmu-miR-128-3p, mmu-miR-106b-5p, mmu-miR-466a-5p, mmu-miR-26a-5p, mmu-miR-155-5p, mmu-miR-205-5p, mmu-miR-466m-3p, mmu-miR-381-3p, mmu-miR-466f-3p, mmu-miR-449a-5p, mmu-miR-486a-5p, mmu-miR-20b-5p,
mmu-miR-331-5p, mmu-miR-133a-3p, mmu-miR-19b-3p, mmu-miR-3097-3p, mmu-miR-466c-3p, mmu-miR-365-3p, mmu-miR-139-5p, mmu-miR-369-3p, mmu-miR-3089-5p, mmu-miR-3090-5p, mmu-miR-24-3p, mmu-miR-1199-5p, mmu-miR-298-5p, mmu-miR-137-3p, mmu-miR-466q, mmu-miR-3470b, mmu-miR-20a-5p, mmu-miR-710, mmu-miR-466o-3p, mmu-miR-3969, mmu-miR-5106, mmu-miR-1971, mmu-miR-29b-3p, mmu-miR-466i-3p, mmu-miR-466e-5p,
mmu-miR-568, mmu-miR-466k, mmu-miR-467g, mmu-miR-3065-5p, mmu-miR-126a-3p, mmu-miR-467f, mmu-miR-499-5p, mmu-miR-18a-5p, mmu-miR-145a-5p, mmu-miR-31-5p, mmu-miR-29a-3p, mmu-miR-5107-5p, mmu-miR-3110-5p, mmu-miR-374b-5p, mmu-miR-223-3p, mmu-miR-207, mmu-miR-297b-5p, mmu-miR-466d-3p, mmu-miR-106a-5p, mmu-miR-362-3p, mmu-miR-342-3p, mmu-miR-743a-3p, mmu-miR-669f-3p, mmu-miR-375-3p, mmu-miR-3473a,
mmu-miR-329-3p, mmu-miR-1198-5p, mmu-miR-707, mmu-miR-466f-5p, mmu-miR-1187, mmu-miR-93-5p, mmu-miR-297a-5p, mmu-miR-1896, mmu-miR-590-3p, mmu-miR-212-5p, mmu-miR-1894-5p, mmu-miR-743b-3p, mmu-miR-15a-5p, mmu-miR-9-5p, mmu-miR-129-5p, mmu-miR-297b-3p, mmu-miR-1195, mmu-miR-5098, mmu-miR-216a-5p, mmu-miR-466g, mmu-miR-466b-3p, mmu-miR-7b-5p, mmu-miR-5101, mmu-miR-199a-3p, mmu-miR-425-5p,
mmu-miR-101a-3p, mmu-miR-466l-3p, mmu-miR-687, mmu-miR-466p-5p, mmu-miR-709, mmu-miR-466i-5p, mmu-let-7b-5p, mmu-miR-377-3p, mmu-miR-125a-5p, mmu-miR-149-5p, mmu-miR-34b-5p, mmu-miR-183-5p, mmu-miR-301b-3p, mmu-miR-182-5p, mmu-miR-376c-3p, mmu-miR-466n-3p, mmu-miR-696, mmu-miR-449c-5p, mmu-miR-669c-3p, mmu-miR-410-3p, mmu-miR-297c-5p, mmu-miR-30e-5p, mmu-miR-466l-5p, mmu-miR-467a-5p, mmu-miR-1981-5p,
mmu-miR-148a-3p, mmu-miR-3087-3p, mmu-miR-466p-3p, mmu-miR-1946a, mmu-miR-34c-5p, mmu-miR-26b-5p, mmu-miR-804, mmu-miR-17-5p, mmu-miR-466a-3p, mmu-miR-142a-5p, mmu-miR-144-3p, mmu-miR-217-5p, mmu-miR-124-3p, mmu-miR-290a-3p, mmu-miR-340-5p, mmu-miR-324-3p, mmu-miR-214-3p, mmu-miR-346-3p, mmu-miR-105, mmu-miR-873a-5p, mmu-miR-541-5p, mmu-miR-703, mmu-miR-362-5p, mmu-miR-23a-5p, mmu-miR-717,
mmu-miR-466j, mmu-miR-125b-5p, mmu-miR-292a-3p, mmu-miR-208a-5p, mmu-miR-449b, mmu-miR-511-3p, mmu-miR-466h-5p, mmu-miR-5127, mmu-miR-3095-5p, mmu-miR-34a-5p, mmu-miR-376b-3p, mmu-miR-301a-3p, mmu-miR-103-3p, mmu-miR-335-3p, mmu-miR-29c-3p, mmu-miR-150-5p, mmu-miR-29b-1-5p, mmu-miR-344e-3p, mmu-miR-344d-3p, mmu-miR-466n-5p, mmu-miR-1b-5p, mmu-miR-466m-5p, mmu-miR-539-3p, mmu-miR-152-3p, mmu-miR-338-3p,
mmu-miR-758-3p, mmu-miR-466d-5p
